Organism: Homo sapiens
Source: DISEASES (Jensen lab), knowledge channel; confidence from 1 to 5

Genes annotated directly (1):
- LRP2 (LDL receptor related protein 2): confidence 5, MedlinePlus

Term: Donnai-Barrow syndrome
A syndrome that is characterized by facial and ocular abnormalities, sensorineural hearing loss, agenesis of the corpus callosum, variable intellectual disability, and proteinuria that has material basis in homozygous or compound heterozygous mutation in the LDL receptor related protein 2 gene (LRP2) on chromosome 2q31.
Identifier: DOID:0090144
Synonyms: DBS-FOAR syndrome; diaphragmatic hernia, exomphalos, absent corpus callosum, hypertelorism, myopia, and sensorineural deafness; diaphragmatic hernia, exomphalos, absent corpus callosum, hypertelorism, myopia, sensorineural deafness, and proteinuria; diaphragmatic hernia-exomphalos-corpus callosum agenesis; diaphragmatic hernia-exomphalos-hypertelorism syndrome; diaphragmatic hernia-hypertelorism-myopia-deafness syndrome
Parent terms: is a autosomal recessive disease; is a sensorineural hearing loss; is a myopia; is a syndrome; is a congenital diaphragmatic hernia; is a renal tubular transport disease; is a proteinuria; is a Agenesis of Corpus Callosum
